# decreased bone marrow cell number

Organism: Mus musculus (genes given as human orthologs)
Source: Harmonizome dataset MPO Gene-Phenotype Associations
Set type: phenotype
Association: gene-phenotype associations from phenotyping studies of knockout mice
Measurement: association by various assays depending on phenotype

Genes (82):
ABCC10, ABL1, ADAR, ARHGAP1, ARID5B, ASXL1, ATF4, ATR, BCL6, BRCA2, BUB1B, CACNA1A, CCND3, CEBPA, COMMD3-BMI1, CSF1, CSF3R, CXCL12, CXCR4, DKC1, DST, EBF1, ELAVL1, ESRRA, FANCC,
FES, FLT3, FLT3LG, GAB2, GATA1, GJA1, HAX1, HIP1, HOXA9, HOXB4, ID1, IFNGR1, IKZF1, IL31RA, IL7, IL7R, INPP5D, JAK2, KAT6A, KIT, LIG4, MDM2, MEIS1, MYB, MYC,
NLK, PBX1, PCLAF, PFDN1, PGM3, PICALM, PRF1, PRKDC, PTPN2, RAD50, RAG2, RASA3, RASSF2, REL, RHBDF1, RNF8, RPL27A, RUNX2, SERPINI2, SIRT6, SLC37A4, SOCS1, SOD2, SPI1, SYK,
TAL1, TIMP1, TNFRSF11A, TP53, TRAT1, USP1, ZFP36L2

Link: http://www.informatics.jax.org/searches/Phat.cgi?id=MP:0000333
